FOXG1 (forkhead box G1)
Homo sapiens, ChEA3 tissue library, heart

Content: genes co-expressed with the factor in samples of this tissue

Co-expressed genes (300):
MMP10 RP11-47A17.2 HSP90AA5P EEF1A1P2 DAPL1 ESX1 PPIAP14 EPHX4 ST13P18 AC073055.2 RPS4XP13 RP11-203F10.6 RPL12P42 CTD-2313D3.1 HNRNPA1P55 EEF1A1P16 RP11-557J10.3 RP11-157G21.2 USP43 OLIG2 NLRP14 RLN2 RPL3P9 GS1-44D20.1 CYTL1
CTD-3105H18.16 NANOS3 RPL9P7 SP3P SMIM18 HNRNPA3P11 KRT3 EEF1A1P10 RP11-512F24.1 RPL26P19 C19orf73 EEF1A1P25 TACSTD2 RP11-134K13.2 RRH RP11-108O10.8 RPL17P33 H4C12 NIFKP4 MMP13 RPL5P29 EEF1A1P28 RPL22L1 AC091493.1 RPL7P59
CTA-85E5.6 RP4-791C19.1 C12orf56 CTC-448F2.3 RPL7P44 RPL24P4 RP11-209A2.1 RP11-778D9.4 DYNC1I2P1 EEF1A1P13 SLC25A5P5 RP4-595K12.1 PRAC2 MUC2 RPL5P9 AP002381.2 RP11-318A15.7 AC006386.1 AC012005.1 RP13-395E19.4 JPT1 CD69 AURKB AC092610.12 CTHRC1
EIF4A1P9 RP11-778J16.2 RPS27AP1 RP11-407P2.1 RP11-36C20.1 HNRNPA1P4 RP11-734J24.1 CALML4 RP11-122L4.2 RPL21P120 EEF1A1P38 NPM1P46 RPL7AP6 VDAC1P11 RP11-179H18.5 RPL15P20 RP11-206F17.2 HSP90AB6P RP11-1084J3.1 DDX55P1 ST13P19 RPS3AP12 KB-1589B1.4 RPS3AP5 CAP1P2
SOX3 RPS3AP6 HSP90B2P RPL12P2 SLC13A2 RPL15P3 SETP22 LIMD2 HNRNPA1P67 SPMAP2 RNF5P1 KRT19P1 RPSAP75 RPS2P48 DYNLT2B UPF3AP1 RP11-183G22.1 RP11-558O12.1 STYK1 YWHAZP5 SLC6A19 LYPD1 GAPDHP73 RP11-92K2.2 NALF1
HMGB1P20 HSPE1P27 AC004158.1 ACTG1P19 RPL17P43 RPSAP8 FABP5P1 HNRNPA1P63 RP11-617J18.1 EEF1A1P19 RPL5P32 AC079922.2 RPL26P30 RPL7AP11 HNRNPA1P10 RP11-267M23.6 NPM1P21 POM121L6P CTD-3035D6.1 CATSPER4 ATP5F1AP7 PKMP1 RP11-752P2.2 CNN3P1 HSP90B3P
TPT1P4 AC020983.5 HNRNPA1P21 HNRNPABP1 RP11-447H19.3 VPS35P1 ARG2 RP11-777J24.1 KCNH6 KLF2P2 RPL9P3 RP11-314A20.1 EEF1A1P22 TBR1 HNRNPA1P9 RP11-69L16.5 TMIGD1 MUC15 HBBP1 RP4-569D19.5 PROCA1 TLX2 AC083873.4 REXO1L12P SLC7A9
BTF3P14 GOLGA6L2 FRG1FP CEACAM7 PPIAP11 TRIM40 RPL23AP97 PRAP1 RP11-51O6.1 EEF1A1P8 RPL23AP78 SERBP1P1 KRT20 RPL5P3 CT47A12 GUCA2A RP11-93O17.2 MUC17 MC2R RPL5P12 DNM1P28 INHA METTL15P3 SETP4 QPCT
OR4A7P RPS3AP40 ALPI CEACAM5 AC002310.17 CDHR2 KCNMB3P1 RP11-51L5.7 SAP18P2 TRAV38-1 MTND2P26 EIF4A1P2 RPL39L MTND2P5 PIGR RP5-1092L12.2 RP11-85G20.1 RP11-305B6.1 SLC26A3 CA15P2 C11orf86 GPX7 RP11-111F16.2 RPS23P8 CICP19
RPSAP55 RP11-113I24.1 RP11-281O15.5 GS1-257G1.1 APOOP5 CYCSP45 SUN3 TNFSF18 RP11-84H6.1 RP11-178C3.8 SUMO2P1 RP11-281J9.1 RPL5P33 AL022578.1 CBX3P1 HAUS6P3 RP11-468E2.6 HNRNPA1P42 CTD-2192J16.15 R3HDM2P1 HSPD1P10 RP11-307L3.2 GDI2P2 NPM1P5 RP11-81M19.3
RP11-18M17.1 EDN1 TMEM45B AC092066.6 RPSAP76 NLRP13 MAGED4 APOBEC1 KB-1183D5.16 AL358852.1 RP11-812E19.14 CYP2AC1P RP4-666O22.3 SNRPEP6 RP4-775C13.1 RP5-837I24.5 IGLCOR22-2 RP11-367G18.2 RP11-340I6.6 OR4A1P MRM3P1 RPSAP45 RPS17P1 TAGLN2P1 SELENOH
ENSAP3 PRCP CTD-3222D19.2 OR10K2 SP6 GUCA1A MBD3L1 RPS3AP4 RPS6P22 ZNF317P1 HNRNPA1P51 RP11-113C12.2 MOBP HMGB1P44 HES5 CXADRP2 ARB2BP FAM221B RP11-466F5.4 AC005077.5 AC073109.2 RP13-88F20.1 AC009487.6 CTD-2370N5.3 RP5-1053E7.3
